Organism: Homo sapiens
Source: Harmonizome dataset GO Biological Process Annotations 2025
Set type: biological process
Association: gene-biological process associations from curated gene annotations
Measurement: association by literature curation

Genes (116):
ABCC1, ADAM8, AGTR1, AGXT, AIM2, APP, ATL1, C2CD4A, C2CD4B, CAMK2N1, CASP1, CASP12, CASP3, CASP4, CASP5, CCL1, CCL3, CCM2, CCN4, CCR2, CD47, CD81, CEBPA, CREB3L3, CX3CL1,
DDTL, DEFB114, DHX9, ETS1, FEM1C, GBP1, GBP2, GBP5, GPR4, GPRC5B, GPSM3, GRN, GSDMD, HYAL2, IFI35, IFNG, IL12B, IL15, IL16, IL17RA, IL18, IL1B, IL2, IL21, IL23A,
IL33, IL6, IL6ST, KARS1, LBP, LGALS1, LGALS3, LILRA5, LPL, MAP3K8, MAPK13, MDK, MEFV, MGST2, MMP8, NAIP, NAPEPLD, NFKBIA, NFKBIZ, NINJ1, NKG7, NLRC4, NLRP1, NLRP10, NLRP12,
NLRP3, NLRP6, NMI, NUPR1, OSMR, PDCD4, PDE2A, PLA2G2A, PLA2G3, PLA2G7, PLCG2, PTGER4, PYCARD, RIPK1, RPS19, S100A12, S100A8, S100A9, SERPINE1, SETD4, SNCA, SNX4, TGFB1, TLR2, TLR3,
TLR4, TLR7, TLR9, TNF, TNFRSF1A, TNFSF4, TNIP1, TRADD, TSLP, VAMP7, VAMP8, WNT5A, ZBP1, ZDHHC5, ZDHHC9, ZP3

Gene set: positive regulation of inflammatory response
Any process that activates or increases the frequency, rate or extent of the inflammatory response. (Gene Ontology, GO_0050729)
Link: http://amigo.geneontology.org/amigo/term/GO:0050729
